fourth ventricle development
Gallus gallus, Gene Ontology annotations

The process whose specific outcome is the progression of the fourth ventricle over time, from its formation to the mature structure. The fourth ventricle is an irregularly shaped cavity in the rhombencephalon, between the medulla oblongata, the pons, and the isthmus in front, and the cerebellum behind. It is continuous with the central canal of the cord below and with the cerebral aqueduct above, and through its lateral and median apertures it communicates with the subarachnoid space.

Identifier: GO:0021592
Parent terms: is a animal gross anatomical part developmental process; part of ventricular system development; part of hindbrain development
Aspect: biological process
Evidence codes: IEA electronic annotation

Genes annotated directly (1):
- KDM2B (lysine demethylase 2B): involved in, IEA
